Gene set: Round Face
Species: Homo sapiens
Database: Harmonizome dataset DisGeNET Gene-Phenotype Associations
Description: The facial appearance is more circular than usual as viewed from the front. (Human Phenotype Ontology, HP_0000311)
Link: https://www.disgenet.org/browser/0/1/0/C0239479
Set type: phenotype
Association: gene-phenotype associations curated from genetic association studies
Measurement: genetic association by data aggregation from genome-wide association and other genetic association studies

Genes (88):
- ACTG2 (actin gamma 2, smooth muscle)
- ADAMTSL2 (ADAMTS like 2)
- AFF4 (ALF transcription elongation factor 4)
- AKT1 (AKT serine/threonine kinase 1)
- ALMS1 (ALMS1 centrosome and basal body associated protein)
- ANKRD11 (ankyrin repeat domain 11)
- ARMC5 (armadillo repeat containing 5)
- B3GLCT (beta 3-glucosyltransferase)
- BRPF1 (bromodomain and PHD finger containing 1)
- CACNA1C (calcium voltage-gated channel subunit alpha1 C)
- CANT1 (calcium activated nucleotidase 1)
- CC2D2A (coiled-coil and C2 domain containing 2A)
- CDH23 (cadherin related 23)
- CENPE (centromere protein E)
- CHSY1 (chondroitin sulfate synthase 1)
- COL11A1 (collagen type XI alpha 1 chain)
- COL11A2 (collagen type XI alpha 2 chain)
- COL2A1 (collagen type II alpha 1 chain)
- COL6A1 (collagen type VI alpha 1 chain)
- COL6A2 (collagen type VI alpha 2 chain)
- COL6A3 (collagen type VI alpha 3 chain)
- CRTAP (cartilage associated protein)
- CTNND2 (catenin delta 2)
- DDRGK1 (DDRGK domain containing 1)
- DIS3L2 (DIS3 like 3'-5' exoribonuclease 2)
- DNMT3A (DNA methyltransferase 3 alpha)
- ECEL1 (endothelin converting enzyme like 1)
- EED (embryonic ectoderm development)
- EIF2S3 (eukaryotic translation initiation factor 2 subunit gamma)
- ERGIC1 (endoplasmic reticulum-golgi intermediate compartment 1)
- EZH2 (enhancer of zeste 2 polycomb repressive complex 2 subunit)
- FBN1 (fibrillin 1)
- FGD1 (FYVE, RhoGEF and PH domain containing 1)
- FIBP (FGF1 intracellular binding protein)
- GNAI3 (G protein subunit alpha i3)
- GNAS (GNAS complex locus)
- HDAC4 (histone deacetylase 4)
- HOXD13 (homeobox D13)
- HRAS (HRas proto-oncogene, GTPase)
- IARS1 (isoleucyl-tRNA synthetase 1)
- ITGA3 (integrin subunit alpha 3)
- KDM6B (lysine demethylase 6B)
- KIF15 (kinesin family member 15)
- KMT2A (lysine methyltransferase 2A)
- LMNA (lamin A/C)
- LTBP3 (latent transforming growth factor beta binding protein 3)
- MAPK8IP3 (mitogen-activated protein kinase 8 interacting protein 3)
- MED13L (mediator complex subunit 13L)
- NEXMIF (neurite extension and migration factor)
- NRAS (NRAS proto-oncogene, GTPase)
- NSD1 (nuclear receptor binding SET domain protein 1)
- P3H1 (prolyl 3-hydroxylase 1)
- PAM16 (presequence translocase associated motor 16)
- PDE11A (phosphodiesterase 11A)
- PDE4D (phosphodiesterase 4D)
- PEX1 (peroxisomal biogenesis factor 1)
- PEX2 (peroxisomal biogenesis factor 2)
- PEX6 (peroxisomal biogenesis factor 6)
- PGAP2 (post-GPI attachment to proteins 2)
- PGAP3 (post-GPI attachment to proteins phospholipase 3)
- PHIP (PHIP subunit of CUL4-Ring ligase complex)
- PIGL (phosphatidylinositol glycan anchor biosynthesis class L)
- PIGO (phosphatidylinositol glycan anchor biosynthesis class O)
- PIGV (phosphatidylinositol glycan anchor biosynthesis class V)
- PIGW (phosphatidylinositol glycan anchor biosynthesis class W)
- PIGY (phosphatidylinositol glycan anchor biosynthesis class Y)
- PLCB4 (phospholipase C beta 4)
- PRKAR1A (protein kinase cAMP-dependent type I regulatory subunit alpha)
- PTEN (phosphatase and tensin homolog)
- RPGRIP1L (RPGRIP1 like)
- SEMA5A (semaphorin 5A)
- SEPTIN9 (septin 9)
- SH3BP2 (SH3 domain binding protein 2)
- SIM1 (SIM bHLH transcription factor 1)
- SLC10A7 (solute carrier family 10 member 7)
- SMC1A (structural maintenance of chromosomes 1A)
- SMC3 (structural maintenance of chromosomes 3)
- SPECC1L (sperm antigen with calponin homology and coiled-coil domains 1 like)
- STX16 (syntaxin 16)
- SUZ12 (SUZ12 polycomb repressive complex 2 subunit)
- TAFAZZIN (tafazzin, phospholipid-lysophospholipid transacylase)
- TECPR2 (tectonin beta-propeller repeat containing 2)
- TMEM67 (transmembrane protein 67)
- TRAPPC9 (trafficking protein particle complex subunit 9)
- USP8 (ubiquitin specific peptidase 8)
- XYLT1 (xylosyltransferase 1)
- ZBTB18 (zinc finger and BTB domain containing 18)
- ZBTB24 (zinc finger and BTB domain containing 24)
